Organism: Homo sapiens
Source: SMPDB, Enrichment Map gene sets

Genes (29):
- AKR1C3 (aldo-keto reductase family 1 member C3)
- ALOX12 (arachidonate 12-lipoxygenase, 12S type)
- ALOX12B (arachidonate 12-lipoxygenase, 12R type)
- ALOX15 (arachidonate 15-lipoxygenase)
- ALOX15B (arachidonate 15-lipoxygenase type B)
- ALOX5 (arachidonate 5-lipoxygenase)
- CBR1 (carbonyl reductase 1)
- CYP2B6 (cytochrome P450 family 2 subfamily B member 6)
- CYP2C8 (cytochrome P450 family 2 subfamily C member 8)
- CYP2E1 (cytochrome P450 family 2 subfamily E member 1)
- CYP2J2 (cytochrome P450 family 2 subfamily J member 2)
- CYP2U1 (cytochrome P450 family 2 subfamily U member 1)
- CYP4A11 (cytochrome P450 family 4 subfamily A member 11)
- CYP4F2 (cytochrome P450 family 4 subfamily F member 2)
- CYP4F3 (cytochrome P450 family 4 subfamily F member 3)
- CYP4F8 (cytochrome P450 family 4 subfamily F member 8)
- EPHX2 (epoxide hydrolase 2)
- GGT1 (gamma-glutamyltransferase 1)
- GPX1 (glutathione peroxidase 1)
- LTA4H (leukotriene A4 hydrolase)
- LTC4S (leukotriene C4 synthase)
- PLA2G4B (phospholipase A2 group IVB)
- PRXL2B (peroxiredoxin like 2B)
- PTGDS (prostaglandin D2 synthase)
- PTGES (prostaglandin E synthase)
- PTGIS (prostaglandin I2 synthase)
- PTGS1 (prostaglandin-endoperoxide synthase 1)
- PTGS2 (prostaglandin-endoperoxide synthase 2)
- TBXAS1 (thromboxane A synthase 1)

Pathway: Lumiracoxib Action Pathway
Identifier: SMP0000699
